GOBP_NEGATIVE_REGULATION_OF_LEUKOCYTE_APOPTOTIC_PROCESS
Homo sapiens, MSigDB 2026.2.Hs, GO biological process

negative regulation of leukocyte apoptotic process

Exact source: GO:2000107

Members (36):
BCL6, MERTK, GHSR, PIP, NOC2L, TSC22D3, GAS6, LILRB1, AXL, CCL5, MIRLET7B, CCR7, MIF, CCL19, FOXP1, NOD2, FADD, ORMDL3, SELENOS, BMP4, IRF7, BCL10, CXCL12, AURKB, ST3GAL1,
PTCRA, IL2, IRS2, RORC, PRKCQ, JAK3, CD74, HCLS1, ARG2, CCR5, CCL21
